alpha-L-fucosidase activity
Arabidopsis thaliana, Gene Ontology annotations

Catalysis of the reaction: an alpha-L-fucoside + H2O = an alcohol + L-fucose.

Identifier: GO:0004560
Parent terms: is a fucosidase activity
Child terms with annotated genes: 1,2-alpha-L-fucosidase activity (1)
Aspect: molecular function
Evidence codes: IBA biological aspect of ancestor; IDA direct assay; IEA electronic annotation

Genes annotated directly (3):
- FUC1 (alpha-L-fucosidase 1): enables, IDA PMID:11788770; IDA PMID:16516937; IEA; IBA
- FXG1 (alpha-fucosidase 1): enables, IDA PMID:11788770; IEA
- FUC95A (1,2-alpha-L-fucosidase): enables, IEA; IBA
